Organism: Arabidopsis thaliana
Source: Gene Ontology annotations
Aspect: molecular function
Evidence codes: IDA direct assay; IEA electronic annotation; ISS sequence or structural similarity

Genes annotated directly (3):
- TSC10B (NAD(P)-binding Rossmann-fold superfamily protein): enables, ISS
- TSC10A (NAD(P)-binding Rossmann-fold superfamily protein): enables, ISS
- PLR1 (NAD(P)-linked oxidoreductase superfamily protein): enables, IDA PMID:21533842

Genes annotated directly: enables, IEA (4):
- AT2G44040 (Dihydrodipicolinate reductase, bacterial/plant)
- AT3G58610 (ketol-acid reductoisomerase)
- AT3G59890 (Dihydrodipicolinate reductase, bacterial/plant)
- DXR (1-deoxy-D-xylulose 5-phosphate reductoisomerase)

GO term: NADPH binding
Binding to the reduced form, NADPH, of nicotinamide-adenine dinucleotide phosphate, a coenzyme involved in many redox and biosynthetic reactions.
Identifier: GO:0070402
Synonyms: NADP (reduced) binding; reduced NADP binding; reduced nicotinamide adenine dinucleotide phosphate binding
Parent terms: is a anion binding; is a NADP binding
